helicase activity
Macaca mulatta, Gene Ontology annotations

Catalysis of the reaction: ATP + H2O = ADP + phosphate, to drive the unwinding of a DNA or RNA helix.

Identifier: GO:0004386
Synonyms: ATP-dependent helicase activity
Parent terms: is a nucleic acid conformation isomerase activity; is a catalytic activity, acting on a nucleic acid; is a ATP-dependent activity
Child terms with annotated genes: DNA helicase activity (57); RNA helicase activity (78); DNA/RNA helicase activity (7)
Aspect: molecular function
Evidence codes: IBA biological aspect of ancestor; IEA electronic annotation

Genes annotated directly: enables, IEA (35):
BRIP1, RTEL1, SETX, RECQL, HELZ, DDX11, LOC695050, MOV10L1, DDX50, EIF4A1, MOV10, SLC25A16, RECQL5, ASCC3, TRANK1, HELZ2, EIF4A2, DDX21, WRN, UPF1, DNA2, MCM3, SNRNP200, MCM5, SMARCA4,
ZNFX1, TWNK, ZGRF1, AQR, BLM, EIF4A3, SMARCA2, IGHMBP2, KIFBP, ERCC2

Genes annotated directly: enables, IBA (12):
- DHX57 (DExH-box helicase 57)
- DHX35 (DEAH-box helicase 35)
- DHX37 (DEAH-box helicase 37)
- DHX34 (DExH-box helicase 34)
- DHX29 (DExH-box helicase 29)
- TDRD9 (tudor domain containing 9)
- DQX1 (DEAQ-box RNA dependent ATPase 1)
- DHX16 (DEAH-box helicase 16)
- YTHDC2 (YTH N6-methyladenosine RNA binding protein C2)
- DHX15 (DEAH-box helicase 15)
- DHX33 (DEAH-box helicase 33)
- DHX32 (DEAH-box helicase 32 (putative))

Further genes annotated to more specific terms (86):
- A0A1D5QAL8
- A0A5F7ZQY8
- CHD1L (chromodomain helicase DNA binding protein 1 like)
- CHD8 (chromodomain helicase DNA binding protein 8)
- CHTF18 (chromosome transmission fidelity factor 18)
- DDX1 (DEAD-box helicase 1)
- DDX10 (DEAD-box helicase 10)
- DDX17 (DEAD-box helicase 17)
- DDX18 (DEAD-box helicase 18)
- DDX19A (DEAD-box helicase 19A)
- DDX20 (DEAD-box helicase 20)
- DDX23 (DEAD-box helicase 23)
- DDX24 (DEAD-box helicase 24)
- DDX25 (DEAD-box helicase 25)
- DDX27 (DEAD-box helicase 27)
- DDX28 (DEAD-box helicase 28)
- DDX31 (DEAD-box helicase 31)
- DDX39A (DExD-box helicase 39A)
- DDX39B (DExD-box helicase 39B)
- DDX3X (DEAD-box helicase 3 X-linked)
- DDX3Y (DEAD-box helicase 3 Y-linked)
- DDX4 (DEAD-box helicase 4)
- DDX41 (DEAD-box helicase 41)
- DDX42 (DEAD-box helicase 42)
- DDX43 (DEAD-box helicase 43)
- DDX46 (DEAD-box helicase 46)
- DDX47 (DEAD-box helicase 47)
- DDX49 (DEAD-box helicase 49)
- DDX5 (DEAD-box helicase 5)
- DDX51 (DEAD-box helicase 51)
- DDX52 (DExD-box helicase 52)
- DDX53 (DEAD-box helicase 53)
- DDX54 (DEAD-box helicase 54)
- DDX55 (DEAD-box helicase 55)
- DDX56 (DEAD-box helicase 56)
- DDX59 (DEAD-box helicase 59)
- DDX6 (DEAD-box helicase 6)
- DDX60 (DExD/H-box helicase 60)
- DDX60L (DExD/H-box 60 like)
- DHX30 (DExH-box helicase 30)
- DHX36 (DEAH-box helicase 36)
- DHX38 (DEAH-box helicase 38)
- DHX40 (DEAH-box helicase 40)
- DHX58 (DExH-box helicase 58)
- DHX8 (DEAH-box helicase 8)
- DHX9 (DExH-box helicase 9)
- DSCC1 (DNA replication and sister chromatid cohesion 1)
- ERCC3 (ERCC excision repair 3, TFIIH core complex helicase subunit)
- ERCC6L (ERCC excision repair 6 like, spindle assembly checkpoint helicase)
- F6YRS3
- FANCM (FA complementation group M)
- FBH1 (F-box DNA helicase 1)
- G3BP1 (G3BP stress granule assembly factor 1)
- HELB (DNA helicase B)
- HELQ (helicase, POLQ like)
- HFM1 (helicase for meiosis 1)
- IFIH1 (interferon induced with helicase C domain 1)
- KCNH7 (potassium voltage-gated channel subfamily H member 7)
- LOC709576 (ATP-dependent RNA helicase DDX19B)
- MCM2 (minichromosome maintenance complex component 2)
- MCM4 (minichromosome maintenance complex component 4)
- MCM6 (minichromosome maintenance complex component 6)
- MCM7 (minichromosome maintenance complex component 7)
- MCM8 (minichromosome maintenance 8 homologous recombination repair factor)
- MCM9 (minichromosome maintenance 9 homologous recombination repair factor)
- MRE11 (MRE11 homolog, double strand break repair nuclease)
- MTREX (Mtr4 exosome RNA helicase)
- NAV2 (neuron navigator 2)
- PIF1 (PIF1 5'-to-3' DNA helicase)
- POLQ (DNA polymerase theta)
- RAD50 (RAD50 double strand break repair protein)
- RAD54L2 (RAD54 like 2)
- RFC2 (replication factor C subunit 2)
- RFC3 (replication factor C subunit 3)
- RFC4 (replication factor C subunit 4)
- RFC5 (replication factor C subunit 5)
- RIGI (RNA sensor RIG-I)
- RUVBL1 (RuvB like AAA ATPase 1)
- RUVBL2 (RuvB like AAA ATPase 2)
- SKIC2 (SKI2 subunit of superkiller complex)
- SMARCAL1 (SWI/SNF related, matrix associated, actin dependent regulator of chromatin, subfamily a like 1)
- SUPV3L1 (Suv3 like RNA helicase)
- TDRD12 (tudor domain containing 12)
- WRNIP1 (WRN helicase interacting protein 1)
- XRCC5 (X-ray repair cross complementing 5)
- XRCC6 (X-ray repair cross complementing 6)
